Organism: Rattus norvegicus
Source: Rat Genome Database disease ontology annotations
Evidence codes: ISO sequence orthology

Genes annotated directly (28):
- Birc7 (baculoviral IAP repeat-containing 7): ISO PMID:21122381
- Sephs2 (selenophosphate synthetase 2): ISO PMID:30469315
- Txnrd3 (thioredoxin reductase 3): ISO PMID:30469315
- Gpx3 (glutathione peroxidase 3): ISO PMID:30469315
- Tnfrsf1a (TNF receptor superfamily member 1A): ISO PMID:23082052
- Cyp24a1 (cytochrome P450, family 24, subfamily a, polypeptide 1): severity, ISO PMID:26241700 | treatment, ISO PMID:27978548
- Gpx2 (glutathione peroxidase 2): ISO PMID:30469315
- Gstm1 (glutathione S-transferase mu 1): susceptibility, ISO PMID:20375710
- Ptgis (prostaglandin I2 synthase): susceptibility, ISO PMID:16537708
- Ttr (transthyretin): ISO PMID:21136704; ISO PMID:33739034
- Selenos (selenoprotein S): ISO PMID:30469315
- Selenop (selenoprotein P): ISO PMID:30469315
- Mir193b (microRNA 193b): disease progression, ISO PMID:29226653
- Mir224 (microRNA 224): ISO PMID:25919696
- Gstp1 (glutathione S-transferase pi 1): ISO PMID:20375710
- Mapk8 (mitogen-activated protein kinase 8): ISO PMID:21122381; ISO PMID:23082052
- Ptch1 (patched 1): ISO PMID:24612059
- Smad4 (SMAD family member 4): ISO PMID:11480790
- Map2k4 (mitogen activated protein kinase kinase 4): ISO PMID:28423721
- Raf1 (Raf-1 proto-oncogene, serine/threonine kinase): ISO PMID:21122381
- Selenoh (selenoprotein H): ISO PMID:30469315
- F5 (coagulation factor V): ISO PMID:30971492
- Apc (APC regulator of WNT signaling pathway): ISO from ClinVar PMID:10811618
- Smarcc1 (SWI/SNF related BAF chromatin remodeling complex subunit C1): ameliorates, ISO PMID:19156145
- Myd88 (MYD88, innate immune signal transduction adaptor): ameliorates, ISO PMID:30063920
- Fos (Fos proto-oncogene, AP-1 transcription factor subunit): ISO PMID:8264230
- Ezh2 (enhancer of zeste 2 polycomb repressive complex 2 subunit): disease progression, ISO PMID:30214616
- Jun (Jun proto-oncogene, AP-1 transcription factor subunit): ISO PMID:8264230

Disease: colorectal adenoma
An intestinal benign neoplasm that has material basis in epithelial tissue of glandular origin and is located in colon and located in rectum.
Identifier: DOID:0050860
Parent terms: is a intestinal benign neoplasm; is a adenoma; is a Colorectal Neoplasms
